Disease: papillary thyroid carcinoma
Species: Homo sapiens
Database: Alliance of Genome Resources disease annotations
Description: A differentiated thyroid gland carcinoma that is characterized by the small mushroom shape of the tumor which has a stem attached to the epithelial layer and arises from the follicular cells of the thyroid gland.
Identifier: DOID:3969
Synonyms: familial nonmedullary thyroid cancer; nonmedullary thyroid carcinoma; NONMEDULLARY THYROID CARCINOMA, PAPILLARY; PACT; papillary carcinoma of the thyroid gland; papillary carcinoma of thyroid
Parent terms: is a differentiated high-grade thyroid carcinoma; is a papillary adenocarcinoma
Evidence codes: IAGP association of genotype and phenotype; IEA electronic annotation; IEP expression pattern

Associated genes (21):
- ATM (ATM serine/threonine kinase): implicated, IAGP PMID:19286843
- XRCC1 (X-ray repair cross complementing 1): implicated, IAGP PMID:19286843
- TPM3 (tropomyosin 3): marker, IEP PMID:28677753
- RRS1 (regulator of ribosome synthesis 1): implicated via orthology, IEA based on RRS1 (Sce)
- CDH1 (cadherin 1): marker, IEP PMID:25520863
- BRD4 (bromodomain containing 4): marker, IEP PMID:26707881
- PLAU (plasminogen activator, urokinase): marker, IEP PMID:22702340
- LEF1 (lymphoid enhancer binding factor 1): marker, IEP PMID:28677753
- RXRG (retinoid X receptor gamma): marker, IEP PMID:28677753
- CAMK2N1 (calcium/calmodulin dependent protein kinase II inhibitor 1): marker, IEP PMID:23569218
- CAT (catalase): marker, IEP PMID:20204550
- KMT2D (lysine methyltransferase 2D): implicated, IAGP PMID:32024448
- TP53 (tumor protein p53): implicated, IAGP PMID:19286843
- BRAF (B-Raf proto-oncogene, serine/threonine kinase): implicated, IAGP PMID:22702340 | implicated via orthology, IEA based on Braf (Mmu), Braf (Rno)
- CBX7 (chromobox 7): marker, IEP PMID:18701502
- RUNX3 (RUNX family transcription factor 3): marker, IEP PMID:25520863
- MYC (MYC proto-oncogene, bHLH transcription factor): marker, IEP PMID:28677753
- WDR3 (WD repeat domain 3): implicated, IAGP PMID:20578902
- RAP1GAP (RAP1 GTPase activating protein): marker, IEP PMID:19066305
- CTNNB1 (catenin beta 1): marker, IEP PMID:28677753; IEP PMID:29498921
- CCND1 (cyclin D1): marker, IEP PMID:28677753

Associated genes: implicated, IAGP (7):
- FOXE1 (forkhead box E1)
- HABP2 (hyaluronan binding protein 2)
- HRAS (HRas proto-oncogene, GTPase)
- MINPP1 (multiple inositol-polyphosphate phosphatase 1)
- NKX2-1 (NK2 homeobox 1)
- NRAS (NRAS proto-oncogene, GTPase)
- SRGAP1 (SLIT-ROBO Rho GTPase activating protein 1)
